# Defective CYP26B1 causes Radiohumeral fusions with other skeletal and craniofacial anomalies (RHFCA)

Organism: Homo sapiens
Source: Harmonizome dataset Reactome Pathways
Set type: pathway
Association: protein-pathway associations from curated pathways
Measurement: association by literature curation

Genes (78):
- CYP11B2 (cytochrome P450 family 11 subfamily B member 2)
- CYP2C8 (cytochrome P450 family 2 subfamily C member 8)
- CYP2U1 (cytochrome P450 family 2 subfamily U member 1)
- FMO3 (flavin containing dimethylaniline monoxygenase 3)
- CYP2C19 (cytochrome P450 family 2 subfamily C member 19)
- PTGS1 (prostaglandin-endoperoxide synthase 1)
- CYP26B1 (cytochrome P450 family 26 subfamily B member 1)
- CYP3A43 (cytochrome P450 family 3 subfamily A member 43)
- FDX1 (ferredoxin 1)
- CYP2W1 (cytochrome P450 family 2 subfamily W member 1)
- CYP39A1 (cytochrome P450 family 39 subfamily A member 1)
- CYP11A1 (cytochrome P450 family 11 subfamily A member 1)
- CYP26A1 (cytochrome P450 family 26 subfamily A member 1)
- ADH1B (alcohol dehydrogenase 1B (class I), beta polypeptide)
- POMC (proopiomelanocortin)
- CYP4F11 (cytochrome P450 family 4 subfamily F member 11)
- CYP26C1 (cytochrome P450 family 26 subfamily C member 1)
- ACSS1 (acyl-CoA synthetase short chain family member 1)
- CYP2R1 (cytochrome P450 family 2 subfamily R member 1)
- CYP1A1 (cytochrome P450 family 1 subfamily A member 1)
- ALDH2 (aldehyde dehydrogenase 2 family member)
- NCOA2 (nuclear receptor coactivator 2)
- CYP2A7 (cytochrome P450 family 2 subfamily A member 7)
- CYP4A11 (cytochrome P450 family 4 subfamily A member 11)
- FDXR (ferredoxin reductase)
- ACSS2 (acyl-CoA synthetase short chain family member 2)
- ALDH1A1 (aldehyde dehydrogenase 1 family member A1)
- CYP2C9 (cytochrome P450 family 2 subfamily C member 9)
- CYP8B1 (cytochrome P450 family 8 subfamily B member 1)
- SMOX (spermine oxidase)
- TBXAS1 (thromboxane A synthase 1)
- ADH1C (alcohol dehydrogenase 1C (class I), gamma polypeptide)
- CYP4A22 (cytochrome P450 family 4 subfamily A member 22)
- NR1H4 (nuclear receptor subfamily 1 group H member 4)
- CYP7A1 (cytochrome P450 family 7 subfamily A member 1)
- CYP2F1 (cytochrome P450 family 2 subfamily F member 1)
- CYP1A2 (cytochrome P450 family 1 subfamily A member 2)
- FMO1 (flavin containing dimethylaniline monoxygenase 1)
- CYP2S1 (cytochrome P450 family 2 subfamily S member 1)
- CYP17A1 (cytochrome P450 family 17 subfamily A member 1)
- CYP2A13 (cytochrome P450 family 2 subfamily A member 13)
- FMO2 (flavin containing dimethylaniline monoxygenase 2)
- FDX2 (ferredoxin 2)
- CYP2D6 (cytochrome P450 family 2 subfamily D member 6 (gene/pseudogene))
- PTGIS (prostaglandin I2 synthase)
- RXRA (retinoid X receptor alpha)
- CYP4B1 (cytochrome P450 family 4 subfamily B member 1)
- CYP24A1 (cytochrome P450 family 24 subfamily A member 1)
- CYP46A1 (cytochrome P450 family 46 subfamily A member 1)
- ADH6 (alcohol dehydrogenase 6 (class V))
- ADH4 (alcohol dehydrogenase 4 (class II), pi polypeptide)
- CYP4F12 (cytochrome P450 family 4 subfamily F member 12)
- CYP4F8 (cytochrome P450 family 4 subfamily F member 8)
- CYP7B1 (cytochrome P450 family 7 subfamily B member 1)
- PAOX (polyamine oxidase)
- MAOA (monoamine oxidase A)
- CYP27B1 (cytochrome P450 family 27 subfamily B member 1)
- CYP4F22 (cytochrome P450 family 4 subfamily F member 22)
- CYP4F3 (cytochrome P450 family 4 subfamily F member 3)
- CYP2E1 (cytochrome P450 family 2 subfamily E member 1)
- CYP51A1 (cytochrome P450 family 51 subfamily A member 1)
- CYP27A1 (cytochrome P450 family 27 subfamily A member 1)
- CYP11B1 (cytochrome P450 family 11 subfamily B member 1)
- CYP2J2 (cytochrome P450 family 2 subfamily J member 2)
- CYP4F2 (cytochrome P450 family 4 subfamily F member 2)
- CYP3A4 (cytochrome P450 family 3 subfamily A member 4)
- CYP2C18 (cytochrome P450 family 2 subfamily C member 18)
- CYP19A1 (cytochrome P450 family 19 subfamily A member 1)
- ADH7 (alcohol dehydrogenase 7 (class IV), mu or sigma polypeptide)
- CYP2B6 (cytochrome P450 family 2 subfamily B member 6)
- MAOB (monoamine oxidase B)
- NCOA1 (nuclear receptor coactivator 1)
- CYP21A2 (cytochrome P450 family 21 subfamily A member 2)
- CYP1B1 (cytochrome P450 family 1 subfamily B member 1)
- CYP3A5 (cytochrome P450 family 3 subfamily A member 5)
- ADH1A (alcohol dehydrogenase 1A (class I), alpha polypeptide)
- CYP2A6 (cytochrome P450 family 2 subfamily A member 6)
- CYP3A7 (cytochrome P450 family 3 subfamily A member 7)
